GLI2 (GLI family zinc finger 2)
Homo sapiens, ChEA3, ARCHS4 co-expression library

Content: the 300 genes whose expression follows the factor's most closely across public RNA-seq samples

Co-expressed genes (300):
FZD7, SALL2, FGFR1, TEAD2, IGF2BP1, CECR2, FZD2, TCF7L1, GPC4, GLI3, LRRN1, MYH10, RCOR2, SMO, SOX2, SERPINH1, VRTN, TRIM71, GPR176, PXDN, LIN28A, SEPHS1, SFRP1, NT5DC2, SEMA6A,
IGF2BP3, PHC1, BOC, ZNF532, ADAMTS7, ADGRL2, ZIC5, IGF2BP2, DBN1, HMGA2, CBX2, FKBP10, MFGE8, PODXL, NLGN2, CACHD1, SMARCC1, DNMT3B, CBX1, SEPTIN11, SCARF2, VANGL2, SALL1, NES, ZSCAN10,
NFATC4, NASP, RBPMS2, AUTS2, LLGL1, CKAP4, GPX8, FBN3, FSTL1, CYP2S1, GJC1, HHLA1, COL26A1, ZNF618, CDH2, NXN, RAI14, SLC16A1, KIRREL1, C13orf42, ZIC3, SFRP2, IL17RD, SLC7A3, ZIC2,
TUBB, TENM3, HNRNPA1, TERF1, IPO5, USP44, LRRK1, TEAD1, MRC2, SH3BP4, FSCN1, EFS, SOX21, ZNF423, PCDH18, PTPRS, MFAP2, PAICS, QSER1, PSIP1, ABL1, FERMT2, COL5A1, SYDE1, SALL4,
LAMC1, SOX12, PTK7, COL1A1, LOC102724560, LOXL2, IGDCC3, HIP1, LOXL1, ROR1, RCN1, TCF3, KNOP1, WWC2, CNMD, P3H3, LMNB2, SMARCA4, PHC1P1, CLDN6, ADAMTS12, TSPAN18, SDK2, ZNF219, L1TD1,
ILF3, COL4A2, GPC1, KPNB1, ABHD12B, SOX1, ENAH, CRB2, PCGF2, PRDM14, NEO1, MARCKSL1, NLGN4X, CALD1, RCC2, DCHS1, PLEKHG4B, ARMCX2, ACVR2B, CDH11, HMGB3, AMOTL2, FXR1, JARID2, EXTL3,
SOX3, DPYSL3, PTMS, FGFBP3, EXT1, SELENON, MEX3D, KIF7, TMEM47, HES3, SIX5, LARP7, FBXL7, DPPA4, ANOS1, CHD4, BCL9, NOTCH3, SPRY4, TRIM28, PTK2B, ANTXR1, HMGA1, PHGDH, RBFOX2,
KHDRBS1, SKA2, SLC16A2, APELA, FZD8, HCLS1, POLR3G, TEAD3, BCAR1, FRAS1, NR2F1, NYNRIN, MPDZ, CRIPTO, HELLS, FGD1, TAGLN, CTBP2, CD276, HNRNPA0, YWHAE, AASS, GLIS2, LAPTM5, DPYSL4,
GULP1, CBX5, HNRNPAB, LCP1, NAP1L1, VCL, HNRNPD, KDM1A, ROBO1, VAMP8, MAGED1, CYP2C58P, PTPN14, PTPRG, NME4, TIMELESS, ALDH7A1, FOXD1, POU5F1, MARCHF4, CACNG7, TENT5B, ACTG1, CD53, B2M,
TTYH3, SALL3, SEPTIN2, COL6A1, PDLIM7, CLIC4, PIMREG, MID1, CHST3, JADE1, NLN, CAVIN1, VASH2, TSPAN11, NINL, PSD4, ITGB5, WNT5B, ACTN1, CSNK1E, MAGED4B, CDH24, HLA-E, FOXD3, NUCKS1,
DTX4, ZFP42, B4GALT2, DZIP1, MAGI1, PARP1, CDC25A, KIF4A, PTPN6, SHROOM3, CSRP2, CKAP5, DAG1, EPHB2, GTF3C4, CNTFR, SH3PXD2B, NACC1, COL4A5, SINHCAF, MARVELD1, VASN, SEPTIN10, BEND3, ELFN1,
CARM1, CHD7, IRS1, NECTIN3, CAD, MSH6, RCSD1, POU5F1B, CENPO, NKAIN1, SYNGR2, RAC2, KDM5B, CALU, RAB34, ARHGDIB, ADGRA2, H2AX, JAM3, COL1A2, LGALS9, FGF2, LTBP1, FOXM1, CYTH1
